# sphingolipid C4-monooxygenase activity

Organism: Schizosaccharomyces pombe
Source: Gene Ontology annotations
Aspect: molecular function
Evidence codes: IBA biological aspect of ancestor; IMP mutant phenotype; ISO sequence orthology

Catalysis of the reaction: a dihydroceramide + 2 Fe(II)-[cytochrome b5] + 2 H+ + O2 = a phytoceramide + 2 Fe(III)-[cytochrome b5] + H2O.

Genes annotated directly (2):
- sur2 (sphingosine hydroxylase/sphingolipid delta-4 desaturase Sur2): enables, IMP PMID:22542487; IBA
- scs7 (sphingolipid alpha-hydroxylase): enables, ISO

Identifier: GO:0102772
Parent terms: is a oxidoreductase activity, acting on paired donors, with incorporation or reduction of molecular oxygen, another compound as one donor, and incorporation of one atom of oxygen
